Organism: Mus musculus
Source: Rat Genome Database disease ontology annotations
Evidence codes: IMP mutant phenotype; ISO sequence orthology

Genes annotated directly (20):
- Nf1 (neurofibromin 1): ISO from ClinVar PMID:25741868
- Med4 (mediator complex subunit 4): ISO from ClinVar PMID:12541220
- Ptch1 (patched 1): ISO from ClinVar PMID:24728327
- Itm2b (integral membrane protein 2B): ISO from ClinVar PMID:12541220
- Cadm2 (cell adhesion molecule 2): ISO PMID:30320366
- Dicer1 (dicer 1, ribonuclease type III): exacerbates, IMP PMID:20019750
- Cdkn2a (cyclin dependent kinase inhibitor 2A): ISO from ClinVar PMID:25741868
- Palb2 (partner and localizer of BRCA2): ISO from ClinVar PMID:23555315
- Rb1 (RB transcriptional corepressor 1): ISO from CTD; ISO from OMIM; ISO from ClinVar PMID:10023315; 1 more
- Max (Max protein): ISO from ClinVar PMID:25741868
- Mgmt (O-6-methylguanine-DNA methyltransferase): disease progression, ISO PMID:15799820
- Ifnb1 (interferon beta 1, fibroblast): ameliorates, ISO PMID:19306089
- Fas (Fas cell surface death receptor): severity, ISO PMID:14533029
- Mir182 (microRNA 182): ISO PMID:30320366 | treatment, ISO PMID:30320366
- Kdm1b (lysine (K)-specific demethylase 1B): ISO PMID:16180235
- Mtr (5-methyltetrahydrofolate-homocysteine methyltransferase): susceptibility, ISO PMID:20310006
- Lpar6 (lysophosphatidic acid receptor 6): ISO from ClinVar PMID:12541220
- Sncg (synuclein, gamma): ISO PMID:18728752
- Fancm (Fanconi anemia, complementation group M): ISO from ClinVar PMID:25741868
- Serpinf1 (serine (or cysteine) peptidase inhibitor, clade F, member 1): treatment, ISO PMID:19832843

Disease: retinoblastoma
A retinal cell cancer and malignant neoplasm of retina and neuroblastoma and neuroendocrine tumors that derives from the tissues of the retina.
Identifier: DOID:768
Synonyms: eye cancer, retinoblastoma; neuroblastoma of retina; RB; RB1; RB - retinoblastoma; Retinal Glioblastoma
Parent terms: is a astroblastoma; is a retinal cell cancer
Child terms with annotated genes: familial retinoblastoma (1); bilateral retinoblastoma (1); unilateral retinoblastoma (1)
